GO0001965 g protein alpha subunit binding
Mus musculus, miEAA, miRWalk GO mature

microRNAs (15):
- mmu-miR-30e-5p
- mmu-miR-15a-5p
- mmu-miR-34b-5p
- mmu-miR-324-3p
- mmu-miR-136-5p
- mmu-miR-1a-3p
- mmu-miR-340-5p
- mmu-miR-149-5p
- mmu-miR-362-5p
- mmu-miR-758-3p
- mmu-let-7b-5p
- mmu-miR-223-3p
- mmu-miR-133a-3p
- mmu-miR-24-3p
- mmu-miR-7b-5p
